Organism: Homo sapiens
Source: miEAA, miRTarBase mature

microRNAs (28):
hsa-miR-124-5p hsa-miR-183-5p hsa-miR-21-5p hsa-miR-2113 hsa-miR-218-5p hsa-miR-25-3p hsa-miR-30a-5p hsa-miR-30b-5p hsa-miR-30c-5p hsa-miR-30d-5p hsa-miR-30e-5p hsa-miR-3163 hsa-miR-32-5p hsa-miR-340-5p hsa-miR-363-3p hsa-miR-367-3p hsa-miR-4282 hsa-miR-4470 hsa-miR-4694-3p hsa-miR-5010-3p hsa-miR-548av-5p hsa-miR-548k hsa-miR-548l hsa-miR-6505-5p hsa-miR-8054
hsa-miR-92a-3p hsa-miR-92b-3p hsa-miR-93-5p

microRNA set: REV3L
